Gene set: PMC9263144-41467 2022 31611 MOESM4 ESM.xlsx-Up-regulated genes-Supplementary Data 1 Differentially Expressed Genes In TKO At PP Stage
Species: Homo sapiens
Database: Enrichr library Rummagene signatures
Study: PMC9263144
Set type: gene sets mined from supplementary tables of open-access papers
Resource: https://rummagene.com/

Labelled up (231):
AARD, ACKR3, ADA, ADAMTS16, AKAP7, AOC1, APCDD1, AR, ARAP3, ARHGDIG, ARHGEF25, AXL, BACH2, BCL11A, BEND4, BMPR1B, BRINP1, CA11, CA14, CACNA1C, CACNA1H, CACNG8, CADM1, CAPN9, CARMIL2,
CCKBR, CCN1, CCSER1, CD37, CDH11, CDH26, CDH6, CELSR1, CERCAM, CHRDL1, CHST15, CLCF1, CNTNAP1, CNTNAP2, COCH, COL19A1, COL9A3, CRABP2, CREB3L1, CREG2, CRLF1, CTSH, CXCL16, CYBRD1, CYP2S1,
DCLK2, DENND3, DIPK2A, DMTN, DPY19L2, DPY19L2P1, DPY19L2P2, EAF2, EDN3, EFCC1, EPHB2, EPN3, FAT4, FMNL1, FOXD2, FOXE1, FSHR, FZD1, GABRA4, GADD45B, GHRL, GLI3, GPC6, GPM6A, GRIN2A,
GRM8, HDC, HEG1, HOXA4, HOXA5, HOXA7, HOXB13, HOXB3, HOXB4, HOXB7, HOXB8, HOXB9, HOXC4, HRH2, HS6ST3, ID4, IFITM1, IFITM3, IGDCC3, IGFBP5, IGFBP7, IL4R, IL6R, ITGB4, KAZALD1,
KCNC3, KCNG1, KCNN1, KCNQ2, KCNS3, KLF4, KLF5, KLHL14, KREMEN1, KRT4, LHFPL6, LIFR, LPAR3, LRAT, LRIG1, LRRC4B, LRRC4C, LRRC7, LTBP4, LYPD1, MATN3, MDGA1, MECOM, MEIS2, MEOX1,
MPPED2, MTSS1, MYH4, MYO16, MYOCD, NABP1, NEBL, NEFM, NFIA, NFIB, NPNT, NPW, NR2F1, NRCAM, NRG2, NTF4, NTN1, OLFML2A, OSBPL5, OTX1, PAX2, PCDH11X, PCDH11Y, PCDH19, PCSK9,
PDE8B, PDPN, PGAP4, PGM2L1, PIANP, PIEZO1, PKD1L1, PLA2G3, PLEKHA2, PLEKHD1, PLEKHF1, PLEKHH2, PLN, PPIC, PRSS23, PTGER3, PTPN13, RASGEF1B, RASSF2, RBM20, RET, RGMA, RIMS4, RIPOR2, RPRM,
RTL9, RTN4RL1, SALL1, SAMD11, SCARF2, SCNN1A, SCUBE3, SEMA3C, SERPINI1, SHH, SLC15A2, SLIT1, SLITRK6, SMARCD3, SOX2, SOX21, SPACA6, SPEG, SPOCK3, SPON1, SPRR2A, SPRR2B, SPRR2D, SPRR2E, SPRR2F,
SPRR2G, SQLE, ST3GAL6, STAC, STRA6, SUSD4, SYCP2, SYCP2L, SYNGR3, TACC1, TGFB1I1, TGFB3, TLR5, TMC6, TMEM176A, TMEM221, TMEM255A, TMEM94, TMPRSS13, TNMD, TNNT1, TRHDE, TRIM45, TRPM4, TYRP1,
VSIG1, ZDHHC22, ZNF467, ZNF503, ZNF521, ZSCAN10
